aorta development
Danio rerio, Gene Ontology annotations

The progression of the aorta over time, from its initial formation to the mature structure. An aorta is an artery that carries blood from the heart to other parts of the body.

Identifier: GO:0035904
Parent terms: is a artery development
Child terms with annotated genes: dorsal aorta development (10); aorta morphogenesis (5)
Aspect: biological process
Evidence codes: IBA biological aspect of ancestor; IGI genetic interaction

Genes annotated directly (2):
- cdkn1a (cyclin dependent kinase inhibitor 1A): acts upstream of or within, IGI with ZFIN:ZDB-MRPHLNO-080801-6, ZFIN:ZDB-MRPHLNO-160909-1 PMID:26854927
- notch1b (notch receptor 1b): involved in, IBA

Further genes annotated to more specific terms (9):
- amotl2a (angiomotin like 2a)
- amotl2b (angiomotin like 2b)
- dlc (deltaC)
- gata2a (GATA binding protein 2a)
- hey2 (hes related family bHLH transcription factor with YRPW motif 2)
- notch1a (notch receptor 1a)
- pard3ab (par-3 family cell polarity regulator alpha, b)
- smo (smoothened, frizzled class receptor)
- vegfaa (vascular endothelial growth factor Aa)
